Organism: Homo sapiens
Source: Harmonizome dataset DisGeNET Gene-Phenotype Associations
Set type: phenotype
Association: gene-phenotype associations curated from genetic association studies
Measurement: genetic association by data aggregation from genome-wide association and other genetic association studies

Genes (7):
- AARS2 (alanyl-tRNA synthetase 2, mitochondrial)
- COA8 (cytochrome c oxidase assembly factor 8)
- KIF5A (kinesin family member 5A)
- PLAA (phospholipase A2 activating protein)
- SDHA (succinate dehydrogenase complex flavoprotein subunit A)
- SDHAF1 (succinate dehydrogenase complex assembly factor 1)
- SDHD (succinate dehydrogenase complex subunit D)

Gene list: Progressive Leukoencephalopathy
Leukoencephalopathy that gets more severe with time. (Human Phenotype Ontology, HP_0006980)
Link: https://www.disgenet.org/browser/0/1/0/C1855010
